Organism: Xenopus tropicalis
Source: Gene Ontology annotations
Aspect: molecular function
Evidence codes: IEA electronic annotation

Genes annotated directly: enables, IEA (4):
- ak2 (adenylate kinase 2)
- ak3 (adenylate kinase 3)
- ak4 (adenylate kinase 4)
- cmpk1 (cytidine monophosphate (UMP-CMP) kinase 1, cytosolic)

Further genes annotated to more specific terms (26):
LOC100491113, ak5, cmpk2, itpka, ak6, nme7, ak1, dtymk, ak8, nme3, ip6k1, ak7, lrguk, nme5, nme9, nme6, guk1, itpkc, nme2, ppip5k1, pmvk, nme4, ak9, ip6k2, itpkb,
ppip5k2

GO term: phosphotransferase activity, phosphate group as acceptor
Catalysis of the transfer of a phosphorus-containing group from one compound (donor) to a phosphate group (acceptor).
Identifier: GO:0016776
Parent terms: is a transferase activity, transferring phosphorus-containing groups
Child terms with annotated genes: inositol hexakisphosphate kinase activity (8); diphosphoinositol pentakisphosphate kinase activity (2); nucleoside diphosphate kinase activity (15); phosphomevalonate kinase activity (1); nucleoside triphosphate adenylate kinase activity (2); deoxynucleoside phosphate kinase activity, ATP as phosphate donor (4); nucleoside monophosphate kinase activity (12)
